Effector memory T cell, Liver
Mus musculus, CellMarker 2.0

Cell Ontology: CL:0000813
Papers: T cells and monocyte-derived myeloid cells mediate immunotherapy-related hepatitis in a mouse model. Journal of hepatology 2021 (PMID 34242700)
Tissue: Liver
Condition: normal

Marker genes (1):
- Cx3cr1 (C-X3-C motif chemokine receptor 1): experiment (PMID 34242700)
